# GO0030097 hemopoiesis

Organism: Mus musculus
Source: miEAA, miRWalk GO mature

microRNAs (39):
mmu-let-7b-5p mmu-miR-124-3p mmu-miR-126a-3p mmu-miR-126a-5p mmu-mir-137 mmu-miR-149-5p mmu-miR-155-5p mmu-miR-15a-5p mmu-miR-16-5p mmu-miR-17-5p mmu-miR-181a-1-3p mmu-miR-181a-5p mmu-miR-18a-5p mmu-miR-195a-5p mmu-miR-199a-3p mmu-miR-200a-3p mmu-miR-210-3p mmu-miR-219a-5p mmu-miR-221-3p mmu-miR-222-3p mmu-miR-223-3p mmu-miR-26a-5p mmu-miR-27a-3p mmu-miR-27b-3p mmu-miR-301b-3p
mmu-miR-30c-5p mmu-miR-30e-5p mmu-miR-324-3p mmu-miR-340-5p mmu-miR-34a-5p mmu-miR-34b-5p mmu-miR-34c-5p mmu-miR-362-5p mmu-miR-449a-5p mmu-miR-494-3p mmu-miR-497a-5p mmu-miR-503-5p mmu-miR-7b-5p mmu-miR-9-5p
